Gene set: germ cell nucleus (GO:0043073)
Species: Caenorhabditis elegans
Database: WormEnrichr library Coexpression Predicted GO Cellular Component 2018
Set type: genes predicted for the term from their co-expression with genes already linked to it

Genes (33):
- top-2 (DNA topoisomerase 2 top-2)
- mcm-3 (DNA replication licensing factor MCM3)
- hira-1 (Protein HIRA;Protein HIRA-like C-terminal domain-containing protein)
- nasp-2 (Tetratricopeptide SHNi-TPR domain-containing protein)
- lin-35 (Retinoblastoma-like protein homolog lin-35)
- knl-1 (Outer kinetochore KNL1 complex subunit knl-1)
- ctf-4 (WDHD1/CFT4 second beta-propeller domain-containing protein)
- ulp-2 (Ubiquitin-like protease 2;Ubiquitin-like protease family profile domain-containing protein)
- icp-1 (Inner centromere protein ARK-binding domain-containing protein)
- dsh-2 (DiSHevelled related)
- tim-1 (Protein timeless homolog)
- ubr-5 (E3 ubiquitin-protein ligase UBR5)
- spd-2 (Spindle-defective protein 2)
- lex-1 (Tat-binding homolog 7)
- nop-1 (Pseudocleavage protein nop-1)
- hsr-9 (Protein hsr-9)
- mcm-2 (DNA replication licensing factor MCM2)
- zen-4 (Kinesin-like protein)
- mcm-4 (DNA replication licensing factor mcm-4)
- pole-1 (DNA polymerase epsilon catalytic subunit)
- efl-1 (E2F/DP family winged-helix DNA-binding domain-containing protein)
- tba-1 (Tubulin alpha chain)
- npp-10 (Nuclear pore complex protein Nup98)
- ani-1 (Anillin-like protein 1)
- cyk-4 (Rac GTPase-activating protein 1)
- isw-1 (Chromatin-remodeling complex ATPase chain isw-1)
- scc-1 (Sister chromatid cohesion protein 1)
- pold-1 (DNA polymerase delta catalytic subunit)
- hcp-6 (Condensin-2 complex subunit hcp-6)
- pig-1 (Maternal embryonic leucine zipper kinase)
- plk-1 (Serine/threonine-protein kinase plk-1)
- pcn-1 (Proliferating cell nuclear antigen)
- emb-5 (Suppressor of Ty 6 homolog)
